Disease: Autoimmune thrombocytopenia
Species: Homo sapiens
Database: DisGeNET, all sources
UMLS: C0242584
Class: Disease or Syndrome

Score 0.1 to 0.3 (2):
MPL, THPO

Score below 0.1, mostly text-mined (113):
- TNF (tumor necrosis factor)
- IL2 (interleukin 2)
- IL10 (interleukin 10)
- ITGA2B (integrin subunit alpha 2b)
- IL17F (interleukin 17F)
- MS4A1 (membrane spanning 4-domains A1)
- IL18 (interleukin 18)
- IL17D (interleukin 17D)
- KRT20 (keratin 20)
- IL27 (interleukin 27)
- CD40LG (CD40 ligand)
- CD47 (CD47 molecule)
- CD72 (CD72 molecule)
- FCGR3A (Fc gamma receptor IIIa)
- FCGRT (Fc gamma receptor and transporter)
- GP9 (glycoprotein IX platelet)
- NR3C1 (nuclear receptor subfamily 3 group C member 1)
- IFNG (interferon gamma)
- IL1B (interleukin 1 beta)
- CXCL10 (C-X-C motif chemokine ligand 10)
- ITGB3 (integrin subunit beta 3)
- ABCB1 (ATP binding cassette subfamily B member 1)
- PTEN (phosphatase and tensin homolog)
- CCL2 (C-C motif chemokine ligand 2)
- TPO (thyroid peroxidase)
- TNFSF13 (TNF superfamily member 13)
- TNFSF13B (TNF superfamily member 13b)
- IL23A (interleukin 23 subunit alpha)
- HAVCR2 (hepatitis A virus cellular receptor 2)
- IL23R (interleukin 23 receptor)
- ADAM10 (ADAM metallopeptidase domain 10)
- APOH (apolipoprotein H)
- FAS (Fas cell surface death receptor)
- BMI1 (BMI1 proto-oncogene, polycomb ring finger)
- RUNX1 (RUNX family transcription factor 1)
- RUNX3 (RUNX family transcription factor 3)
- CD19 (CD19 molecule)
- CD86 (CD86 molecule)
- CD44 (CD44 molecule (IN blood group))
- CCR6 (C-C motif chemokine receptor 6)
- CNR2 (cannabinoid receptor 2)
- CRP (C-reactive protein)
- CTLA4 (cytotoxic T-lymphocyte associated protein 4)
- FCER1G (Fc epsilon receptor Ig)
- FCGR1A (Fc gamma receptor Ia)
- FCGR1BP (Fc gamma receptor Ib, pseudogene)
- FCGR2A (Fc gamma receptor IIa)
- GEM (GTP binding protein overexpressed in skeletal muscle)
- GP1BA (glycoprotein Ib platelet subunit alpha)
- GP5 (glycoprotein V platelet)
- GRN (granulin precursor)
- HIF1A (hypoxia inducible factor 1 subunit alpha)
- HLA-DOA (major histocompatibility complex, class II, DO alpha)
- HOXD13 (homeobox D13)
- IL1RN (interleukin 1 receptor antagonist)
- IL4 (interleukin 4)
- IL4R (interleukin 4 receptor)
- IL6 (interleukin 6)
- IL9 (interleukin 9)
- IL11 (interleukin 11)
- IL16 (interleukin 16)
- IL17A (interleukin 17A)
- IDO1 (indoleamine 2,3-dioxygenase 1)
- IRF4 (interferon regulatory factor 4)
- JAK2 (Janus kinase 2)
- KIR2DS1 (killer cell immunoglobulin like receptor, two Ig domains and short cytoplasmic tail 1)
- KIR2DS5 (killer cell immunoglobulin like receptor, two Ig domains and short cytoplasmic tail 5)
- KIR3DL1 (killer cell immunoglobulin like receptor, three Ig domains and long cytoplasmic tail 1)
- KIR3DL2 (killer cell immunoglobulin like receptor, three Ig domains and long cytoplasmic tail 2)
- KRAS (KRas proto-oncogene, GTPase)
- LTA (lymphotoxin alpha)
- MRC1 (mannose receptor C-type 1)
- NCAM1 (neural cell adhesion molecule 1)
- PDCD1 (programmed cell death 1)
- PTGS1 (prostaglandin-endoperoxide synthase 1)
- RHD (Rh blood group D antigen)
- CXCL12 (C-X-C motif chemokine ligand 12)
- SELP (selectin P)
- STAT1 (signal transducer and activator of transcription 1)
- SYK (spleen associated tyrosine kinase)
- TG (thyroglobulin)
- TLR4 (toll like receptor 4)
- TNFAIP3 (TNF alpha induced protein 3)
- TRAF6 (TNF receptor associated factor 6)
- TNFSF4 (TNF superfamily member 4)
- TNFRSF4 (TNF receptor superfamily member 4)
- VDR (vitamin D receptor)
- RNF112 (ring finger protein 112)
- GFI1B (growth factor independent 1B transcriptional repressor)
- MBD4 (methyl-CpG binding domain 4, DNA glycosylase)
- MBD2 (methyl-CpG binding domain protein 2)
- F2RL3 (F2R like thrombin or trypsin receptor 3)
- TCIRG1 (T cell immune regulator 1, ATPase H+ transporting V0 subunit a3)
- ANP32B (acidic nuclear phosphoprotein 32 family member B)
- HPSE (heparanase)
- TNFRSF13B (TNF receptor superfamily member 13B)
- PTPN22 (protein tyrosine phosphatase non-receptor type 22)
- IL37 (interleukin 37)
- IGHJ4 (immunoglobulin heavy joining 4)
- TBX21 (T-box transcription factor 21)
- FOXP3 (forkhead box P3)
- GP6 (glycoprotein VI platelet)
- CLEC1B (C-type lectin domain family 1 member B)
- MYDGF (myeloid derived growth factor)
- IL21 (interleukin 21)
- CARD9 (caspase recruitment domain family member 9)
- IL33 (interleukin 33)
- NLRP3 (NLR family pyrin domain containing 3)
- MIR130A (microRNA 130a)
- MIR146A (microRNA 146a)
- MIR409 (microRNA 409)
- COMMD3-BMI1 (COMMD3-BMI1 readthrough)
- IFNG-AS1 (IFNG regulatory antisense RNA 1)
